Organism: Homo sapiens
Source: Harmonizome dataset ChEA Transcription Factor Binding Site Profiles
Set type: transcription factor binding site profile
Association: gene-transcription factor binding site profile associations from low-throughput or high-throughput transcription factor functional studies
Measurement: association by data aggregation

Genes (855):
AAAS, AAK1, ABTB2, ACBD6, ACOX1, ACP1, ACTN4, ACYP1, AEN, AFG1L, AHI1, AKIRIN2, AKR1B1, ALDOA, ALG8, AMD1, ANKH, ANKRD13C-DT, ANLN, ANP32A, ANP32E, AP2A1, AP2S1, APBB1IP, ARAP2,
ARHGAP19, ARHGAP5, ARHGAP9, ARHGEF17, ARID1A, ARID2, ARID3B, ARL15, ARL5B, ARL6, ARL6IP6, ARPC2, ARPP19, ARPP21, ASB16-AS1, ASF1B, ASPM, ATAD2, ATAD5, ATF6, ATG3, ATG4C, ATP2B4, ATP5IF1, ATP5MC1,
ATP9A, AUNIP, AURKB, B2M, BARD1, BIRC3, BIRC5, BLM, BMP2K, BOLA1, BORCS6, BRCA1, BRCA2, BRD2, BRD8, BRIP1, BRIX1, BUB1, BUB1B, BUB3, C12orf57, C1orf174, C21orf58, C9orf40, C9orf72,
CACYBP, CALM2, CAMK4, CAMLG, CAND1, CAPZA1, CASP8, CASP8AP2, CBX5, CCDC15, CCDC28A, CCDC34, CCDC90B, CCNA2, CCNB1, CCNB2, CCNG2, CCNT1, CCNT2, CCP110, CD1B, CD99, CDC123, CDC14A, CDC23,
CDC25C, CDC45, CDC6, CDC7, CDCA2, CDCA3, CDCA5, CDCA7, CDCA8, CDK13, CDK19, CDK5RAP2, CDK5RAP3, CDK6, CDKAL1, CDKN1A, CDKN2D, CENPA, CENPF, CENPI, CENPL, CENPM, CENPQ, CENPW, CEP152,
CEP41, CEP44, CEP76, CEP97, CFAP20, CFAP58, CHCHD2, CHCHD3, CHD1, CHEK1, CHM, CHMP6, CHST12, CHTOP, CHUK, CIAO2A, CIC, CIP2A, CIT, CKLF, CLK1, CLSPN, CLTA, CMC2, CMSS1,
CNOT1, CNOT4, COG1, COG4, COMTD1, COPRS, COQ4, COQ8B, COX6C, COX8A, CREBZF, CRYBG1, CSTF1, CSTF2T, CTDSP1, CTDSPL2, CUL3, CUX1, CXCR4, CXXC1, CYB5B, CYB5R4, CYBC1, DARS1, DARS2,
DCAF11, DCAF6, DCLRE1B, DCLRE1C, DCP2, DDB2, DDX17, DDX19A, DDX23, DDX39A, DEK, DEPDC1B, DHDDS, DHPS, DHRS3, DHX15, DIAPH1, DLGAP5, DLST, DLX1, DMTF1, DNAJC3, DNAJC9, DNER, DPF1,
DRC9, DRG1, DROSHA, DSCC1, DSN1, DTL, DUT, DYNC1I2, E2F3, ECHDC1, EDC3, EED, EHMT2, EIF3F, EIF4A2, EIF4B, EIF5A, ELF2, ELOC, EMC3, EMSY, ENOSF1, ENTPD4, ERAL1, ERLIN1,
ESCO2, ESPL1, ESYT1, ESYT2, ETV3, EXO1, EXOSC9, FAF1, FAM89B, FANCC, FANCD2, FANCM, FBXL13, FBXL17, FBXL20, FBXO5, FBXO8, FDXR, FEN1, FGD6, FGF9, FHOD3, FICD, FIRRM, FKBP3,
FLAD1, FOS, FOSB, FOXM1, FOXN4, FUBP1, FUS, FYN, GAPDH, GARS1, GINS4, GLRX5, GMNN, GNAI3, GNPAT, GOLT1B, GORAB, GORASP2, GPANK1, GPS2, GRP, GSK3A, GTF3C5, GTSE1, GYPC,
H1-2, H1-3, H1-5, H2AC11, H2AC14, H2AC16, H2AX, H2AZ2, H2BC10, H2BC11, H2BC12, H2BC14, H2BC17, H2BC21, H3-3A, H3C10, H3C11, H3C2, H3C4, H3C8, H4C1, H4C12, H4C13, H4C2, H4C4,
H4C5, H4C8, HACD2, HAT1, HAUS1, HAUS2, HAUS8, HEATR1, HELLS, HES7, HEXIM1, HEXIM2, HHIP, HIF1A, HIRA, HLTF, HMG20A, HMGB1, HMGB2, HMGN5, HMMR, HNRNPA0, HNRNPA1, HNRNPA2B1, HNRNPAB,
HNRNPD, HNRNPH3, HNRNPUL1, HOOK3, HS2ST1, HSPA14, HSPA4L, HSPA8, HSPH1, ICAM3, ID1, IFT80, IGF2BP3, IKZF1, ILDR2, INCENP, ING3, ING4, INTS7, IQGAP3, IRAG2, IRF3, ITGB3BP, JUNB, KAT7,
KATNAL1, KAZALD1, KBTBD4, KDM4D, KIAA1143, KIF11, KIF15, KIF18A, KIF20A, KIF20B, KIF2C, KIF4A, KIFC1, KLF12, KMT2A, KMT5C, KNL1, KNSTRN, KNTC1, KPNB1, KYAT1, L3MBTL2, LARP4, LDHB, LEF1,
LIN52, LIX1L, LMAN1, LMNB1, LOC153684, LPIN1, LRR1, LRRC1, LSM3, LSM4, LTN1, MAD2L1, MANBA, MAP3K11, MAP3K7, MASP2, MASTL, MATR3, MAZ, MBD1, MBNL1, MCM10, MCM3, MCM4, MCM5,
MCM8, MDH1, MED6, MESD, METTL1, METTL16, METTL18, METTL4, MEX3C, MFAP1, MGME1, MICU1, MIR507, MIRLET7I, MIS18BP1, MKI67, MLLT6, MMAB, MMS22L, MMUT, MND1, MNT, MORF4L1, MPDU1, MPV17,
MRE11, MRPL17, MRPL42, MRPL57, MRPS11, MSH3, MSH5, MSL2, MT2A, MTBP, MTERF3, MTF2, MTFR2, MTHFD1, MTPAP, MTREX, MUC1, MXI1, MYC, MYL6B, NAA15, NASP, NCAPD3, NCAPG2, NCLN,
NCR3LG1, NDC1, NDC80, NDUFA5, NDUFB3, NEDD1, NEDD4, NEGR1, NEK2, NEU1, NFE2L1, NFE2L2, NIF3L1, NIN, NLN, NNT, NOC3L, NOL8, NOLC1, NONO, NOP58, NPAT, NPM1, NSD1, NSD3,
NT5M, NUCKS1, NUDT15, NUDT2, NUDT21, NUF2, NUP107, NUP153, NUP155, NUP205, NUP35, NUP85, NUSAP1, NXPH4, OGT, ORC1, ORC6, OTUD6B, PAN2, PANK2, PANX1, PAQR8, PARP4, PAX5, PBK,
PCLAF, PCNA, PDS5A, PELI2, PEX13, PEX19, PFDN5, PFDN6, PGGT1B, PGRMC1, PHF12, PHF5A, PHIP, PIM1, PJA2, PLEKHA8P1, PLEKHH3, PLK1, PLK4, PLXDC1, PM20D2, PMAIP1, PNKP, PNP, PNPLA8,
PNPO, POGZ, POLA1, POLA2, POLD3, POLE2, POLK, POLQ, POLR1E, POLR1G, POLR2H, POLR2K, POLR2M, PPIG, PPIH, PPIL3, PPM1B, PPM1D, PPME1, PPP2R3C, PPP2R5A, PPP2R5C, PPP3R1, PPP6R3, PPRC1,
PPWD1, PRDM10, PRDM10-DT, PRIM1, PRIM2, PRKCQ, PRKCSH, PRPF31, PRPF40B, PRR11, PRR3, PRRC2C, PSMA1, PSMA3, PSMA8, PSMC3, PSMC3IP, PTBP1, PTDSS1, PTGER4, PTGR3, PTMA, PTPN7, PURG, PYM1,
RAB30, RACGAP1, RACK1, RAD18, RAD51AP1, RAD51C, RAD54B, RAD54L, RAD9B, RAP1A, RAP2A, RAP2B, RASGEF1B, RASIP1, RAVER1, RB1, RBBP8, RBL1, RBM12B, RBM15, RBM25, RBMS1, RBSN, RCOR3, RECQL,
REEP2, RER1, RFC1, RFC2, RFC3, RFC4, RFWD3, RGMB, RHOH, RIF1, RMI1, RNASEH2A, RNF121, RNF138, RNF168, RNF213, RNF34, RNF5, RORB, RPA2, RPL28, RPL35A, RPL41, RPRD2, RPS12,
RPS13, RPS27A, RRAGB, RRM1, RRM2, RTEL1, RTKN2, RTTN, RUBCNL, RUNX1, S100A13, SAE1, SAP30, SAP30L, SARNP, SART3, SASS6, SCARNA4, SDE2, SDHAF3, SEC22B, SELENOF, SELENOH, SENP1, SERBP1,
SERF2, SERGEF, SERINC1, SESN1, SET, SF3B3, SF3B4, SFPQ, SFR1, SGO1, SGO2, SHCBP1, SHQ1, SINHCAF, SKA1, SKP2, SLA, SLBP, SLC11A2, SLC1A5, SLC20A1, SLC30A7, SLC38A1, SLC39A8, SLC3A2,
SLC9A6, SMAD1, SMARCAD1, SMC1A, SMC2, SMC3, SMC4, SMG7, SMS, SNAP25, SNORD18A, SNORD19, SNORD2, SNORD26, SNORD48, SNORD72, SNRK, SNRNP40, SNRNP70, SNRPA, SNRPA1, SNRPB, SNRPC, SNRPG, SP1,
SPAG5, SPC25, SPCS2, SPEN, SPPL2A, SRP9, SRRT, SRSF1, SRSF2, SRSF3, SSBP1, SSR2, ST8SIA4, STAG2, STIL, STIM2, STK17A, STRADA, STT3A, STXBP5, SUCLG1, SUCO, SUMO1, SUPT16H, SUPT4H1,
SUV39H1, SUV39H2, TAOK2, TBC1D15, TBC1D25, TCERG1, TCHP, TCTN2, TDRD3, TENT2, TERF1, TEX2, TFPT, TGFB1, TGFBR1, TGIF1, TGOLN2, THAP9, THOC1, TIA1, TIMELESS, TIMM21, TIMM44, TIMM9, TJAP1,
TJP2, TLE4, TMC4, TMED5, TMEM18, TMEM237, TMEM263, TMEM38B, TMEM97, TMPO, TMTC2, TMX1, TNKS, TNKS2, TOP2A, TOP3A, TOPORS, TP53, TPRKB, TPX2, TRA2B, TRAIP, TRIP13, TRMO, TROAP,
TRRAP, TRUB2, TSLIG1, TTC21B, TTC33, TTC9C, TTF1, TTF2, TTI1, TTK, TUT4, TXLNG, TYMSOS, UBAP2, UBE2D3, UBE2M, UBE2S, UBR7, UCHL5, UCK2, UFC1, UFD1, UMPS, UQCRC2, USP1,
USP37, USP49, USP5, UVRAG, VANGL1, VIRMA, VPS13B, VPS29, VPS52, VRK1, VTA1, WARS2, WASHC3, WDR33, WDR53, WDR76, WIPF2, WNK1, WWOX, XPO1, XRCC2, XRCC4, XRCC6, XRN1, YARS1,
YBX1, YEATS4, YWHAB, ZC3H10, ZCWPW1, ZDHHC5, ZDHHC6, ZFP36L1, ZKSCAN8, ZNF143, ZNF157, ZNF175, ZNF180, ZNF184, ZNF207, ZNF219, ZNF331, ZNF382, ZNF41, ZNF420, ZNF480, ZNF566, ZNF583, ZNF668, ZNF688,
ZNF691, ZRANB2, ZRANB3, ZWILCH, ZWINT

Gene list: E2F4-17652178-JURKAT-HUMAN
Study: PMID:17652178
